# natural killer cell differentiation

Organism: Homo sapiens
Source: miEAA, miRPathDB GO Biological process mature

microRNAs (2):
hsa-miR-125b-5p, hsa-miR-223-3p
